Organism: Homo sapiens
Source: Harmonizome dataset Pathway Commons Protein-Protein Interactions
Set type: interacting protein
Association: protein-protein associations from low-throughput or high-throughput protein-protein interaction data
Measurement: association by data aggregation

Genes (9):
ELAVL1 HSP90AA1 HSP90AB1 MPDZ NCOA1 NEDD4 UBC VGLL1 YAP1

Set: TEAD2
TEA domain family member 2.  (NCBI Entrez Gene Database, 8463)
Link: http://www.ncbi.nlm.nih.gov/gene/8463
